Set: Type IV pilus
Species: Homo sapiens
Database: Enrichr library Jensen COMPARTMENTS
Set type: proteins located in a subcellular compartment
Resource: http://compartments.jensenlab.org/

Genes (120):
CLPS TJAP1 KCNH1 PGM3 JPH2 ASZ1 DYNLL1 TWIST1 SLC25A1 SUMF2 LIPC TAPBP NCBP1 AGL OMA1 NDUFA2 HPSE2 AGXT GCA MYZAP TP63 COMP EVL TRPV2 OGG1
RNF112 DNM2 OBSL1 CCL13 SPINK1 RPGR LNPEP CAMLG UBR5 CTSA SAG SELENBP1 ECE1 FANCC ESD ZMYM2 PF4 AK1 ARAF CMAS PNPLA6 SAMM50 CD248 HSPB6 RBSN
ERG GOLPH3 ITPA FLAD1 ADGRG1 AARS1 RNF167 ZNF174 FKBP2 VCX CTTNBP2 EPS8 PSMC5 WDR7 ERICD FUZ SCARNA28 ACER3 EZR RHCE KLK8 ASPSCR1 ARR3 WNT2 VAV2
CD46 TXNL4B CPZ PGPEP1 CNTN2 CTDSPL MSRB2 YES1 FSCN2 BSG RHD PNPT1 IGSF11 STAG2 RAD51 STAG1 LARS1 AKR1B10 SFPQ PRKCZ GJA8 SCT ITM2B HMBS PRF1
BRD3 GCAT PDLIM5 HTRA1 LARS2 PYURF ADM2 MRS2 DMBT1 GLI3 BRSK2 GYPB FAM3B URB1 SMOX AGBL2 SERPINB3 ZNF135 LOXL1 TCF15
